Organism: Homo sapiens
Source: miEAA, NPInter mature

microRNAs (13):
hsa-miR-376a-5p, hsa-miR-4458, hsa-miR-580-3p, hsa-miR-1253, hsa-miR-4251, hsa-miR-665, hsa-miR-224-3p, hsa-miR-770-5p, hsa-miR-575, hsa-miR-196b-3p, hsa-miR-604, hsa-miR-493-5p, hsa-miR-185-3p

microRNA set: ASCC1
